# positive regulation of synaptic transmission, GABAergic

Organism: Gallus gallus
Source: Gene Ontology annotations
Aspect: biological process
Evidence codes: IBA biological aspect of ancestor; IEA electronic annotation

Any process that activates, maintains or increases the frequency, rate or extent of GABAergic synaptic transmission, the process of communication from a neuron to another neuron across a synapse using the neurotransmitter gamma-aminobutyric acid (GABA).

Genes annotated directly (4):
- NPS (neuropeptide S): involved in, IBA
- NALCN (sodium leak channel, non-selective): involved in, IBA
- ZDHHC12 (zinc finger DHHC-type containing 12): involved in, IEA
- KIF5B (kinesin family member 5B): involved in, IEA

Identifier: GO:0032230
Synonyms: up regulation of synaptic transmission, GABAergic; up-regulation of synaptic transmission, GABAergic; upregulation of synaptic transmission, GABAergic
Parent terms: is a regulation of synaptic transmission, GABAergic; is a positive regulation of synaptic transmission
Regulates: positively regulates synaptic transmission, GABAergic
